Organism: Mus musculus
Source: miEAA, miRTarBase mature

microRNAs (28):
mmu-miR-139-5p, mmu-miR-466f-3p, mmu-miR-34c-5p, mmu-miR-1195, mmu-miR-709, mmu-miR-34b-5p, mmu-miR-449b, mmu-miR-804, mmu-miR-190a-5p, mmu-miR-362-3p, mmu-miR-467f, mmu-miR-5135, mmu-miR-665-3p, mmu-miR-1946b, mmu-miR-1199-5p, mmu-miR-466q, mmu-miR-298-5p, mmu-miR-706, mmu-miR-3089-5p, mmu-miR-669c-3p, mmu-miR-1946a, mmu-miR-329-3p, mmu-miR-3082-5p, mmu-miR-449a-5p, mmu-miR-449c-5p,
mmu-miR-759, mmu-miR-546, mmu-miR-34a-5p

microRNA set: Trim36
